Gene set: tryptophan metabolic process
Species: Homo sapiens
Database: Harmonizome dataset GO Biological Process Annotations 2023
Description: The chemical reactions and pathways involving tryptophan, the chiral amino acid 2-amino-3-(1H-indol-3-yl)propanoic acid. (Gene Ontology, GO_0006568)
Link: http://amigo.geneontology.org/amigo/term/GO_0006568
Set type: biological process
Association: gene-biological process associations from curated gene annotations
Measurement: association by literature curation

Genes (8):
- ACMSD (aminocarboxymuconate semialdehyde decarboxylase)
- ATP7A (ATPase copper transporting alpha)
- HAAO (3-hydroxyanthranilate 3,4-dioxygenase)
- IDO1 (indoleamine 2,3-dioxygenase 1)
- IDO2 (indoleamine 2,3-dioxygenase 2)
- IL4I1 (interleukin 4 induced 1)
- KMO (kynurenine 3-monooxygenase)
- KYNU (kynureninase)
